nuclear pre-replicative complex
Drosophila melanogaster, Gene Ontology annotations

A protein-DNA complex assembled at eukaryotic DNA replication origins during late mitosis and G1, allowing the origin to become competent, or 'licensed', for replication. The complex normally includes the origin recognition complex (ORC), Cdc6, Cdt1 and the MiniChromosome Maintenance (Mcm2-7) proteins.

Identifier: GO:0005656
Synonyms: eukaryotic pre-replicative complex
Parent terms: is a pre-replicative complex; is a nuclear protein-containing complex; part of nucleoplasm
Aspect: cellular component
Evidence codes: IBA biological aspect of ancestor

Genes annotated directly (2):
- CG14805 (uncharacterized protein): part of, IBA
- Orc3 (Origin recognition complex subunit 3): part of, IBA
